Organism: Homo sapiens
Source: miEAA, miRTarBase mature

microRNAs (37):
- hsa-let-7c-5p
- hsa-miR-124-3p
- hsa-miR-126-3p
- hsa-miR-128-3p
- hsa-miR-132-3p
- hsa-miR-133b
- hsa-miR-138-5p
- hsa-miR-142-5p
- hsa-miR-155-3p
- hsa-miR-155-5p
- hsa-miR-181a-5p
- hsa-miR-181b-5p
- hsa-miR-181c-5p
- hsa-miR-192-5p
- hsa-miR-199a-5p
- hsa-miR-199b-5p
- hsa-miR-200c-3p
- hsa-miR-204-5p
- hsa-miR-215-5p
- hsa-miR-216a-5p
- hsa-miR-217-5p
- hsa-miR-22-3p
- hsa-miR-221-3p
- hsa-miR-23b-3p
- hsa-miR-29c-3p
- hsa-miR-331-3p
- hsa-miR-34a-3p
- hsa-miR-34a-5p
- hsa-miR-373-3p
- hsa-miR-4474-5p
- hsa-miR-449a
- hsa-miR-449b-5p
- hsa-miR-520c-3p
- hsa-miR-543
- hsa-miR-548at-5p
- hsa-miR-9-5p
- hsa-miR-92a-3p

microRNA set: SIRT1
